Organism: Homo sapiens
Source: miEAA, miRWalk GO mature

microRNAs (14):
- hsa-miR-26b-5p
- hsa-miR-17-3p
- hsa-miR-1-3p
- hsa-let-7b-5p
- hsa-miR-671-5p
- hsa-miR-186-5p
- hsa-miR-652-3p
- hsa-miR-106b-5p
- hsa-miR-155-5p
- hsa-miR-124-3p
- hsa-miR-504-5p
- hsa-miR-92a-3p
- hsa-let-7e-5p
- hsa-miR-34a-5p

microRNA set: GO0004791 thioredoxin disulfide reductase activity
